mmu-miR-6946-5p
Mus musculus, DIANA-TarBase v9

Targets supported by HITS-CLIP (8):
Sidt2, Adnp, Ubtf, Maml3, Sdha, Gm20716, Larp4b, Ehbp1l1
